Compound: RO 20-1724
Species: Homo sapiens
Database: DSigDB
Evidence: Therapeutic Target Database

Inhibitor (5):
CDC25A PDE3A PDE4A PDE4B PDE4D
